# left right handedness variant

Organism: Caenorhabditis elegans
Source: WormBase phenotype annotations

Any variation in the establishment of left-right asymmetry of the body axis compared to controls.

Genes whose perturbation gives this phenotype (4):
- unc-59 (Septin): (RNAi) WBPaper00037146
- mir-8205 (ncRNA): (RNAi) WBPaper00037146
- unc-61 (Septin;Septin-type G domain-containing protein): (RNAi) WBPaper00037146
- gpa-16 (Guanine nucleotide-binding protein alpha-16 subunit): (RNAi) WBPaper00006200

Identifier: WBPhenotype:0001994
Parent terms: is a body axis development variant
